Organism: Bos taurus
Source: Gene Ontology annotations
Aspect: molecular function
Evidence codes: IEA electronic annotation; ISS sequence or structural similarity

Genes annotated directly (1):
- ABHD10 (abhydrolase domain containing 10, depalmitoylase): enables, IEA; ISS

GO term: mycophenolic acid acyl-glucuronide esterase activity
Catalysis of the reaction: mycophenolic acid O-acyl-glucuronide(1-) + H2O = mycophenolate + H+ + D-glucopyranuronate.
Identifier: GO:0102390
Parent terms: is a carboxylic ester hydrolase activity
